# PMC9169495-cd-21-0813 Supplementary Methods And Figures suppst1-st10.docx-9-ACVR1B ACVR1B

Organism: Homo sapiens
Source: Enrichr library Rummagene kinases
Set type: gene sets mined from supplementary tables of open-access papers
Resource: https://rummagene.com/

Genes (31):
- ARID1A (AT-rich interaction domain 1A)
- AXL (AXL receptor tyrosine kinase)
- BRAF (B-Raf proto-oncogene, serine/threonine kinase)
- CBL (Cbl proto-oncogene)
- CDK12 (cyclin dependent kinase 12)
- CHD2 (chromodomain helicase DNA binding protein 2)
- CTNNA1 (catenin alpha 1)
- EP300 (EP300 lysine acetyltransferase)
- ESR1 (estrogen receptor 1)
- FAS (Fas cell surface death receptor)
- FGFR1 (fibroblast growth factor receptor 1)
- FOXP1 (forkhead box P1)
- GLI1 (GLI family zinc finger 1)
- HGF (hepatocyte growth factor)
- IKZF1 (IKAROS family zinc finger 1)
- JUN (Jun proto-oncogene, AP-1 transcription factor subunit)
- MAP2K2 (mitogen-activated protein kinase kinase 2)
- MITF (melanocyte inducing transcription factor)
- MYCN (MYCN proto-oncogene, bHLH transcription factor)
- NPM1 (nucleophosmin 1)
- PAX5 (paired box 5)
- PIK3R1 (phosphoinositide-3-kinase regulatory subunit 1)
- PRKCI (protein kinase C iota)
- RAF1 (Raf-1 proto-oncogene, serine/threonine kinase)
- RUNX1 (RUNX family transcription factor 1)
- SMAD3 (SMAD family member 3)
- SPEN (spen family transcriptional repressor)
- TAF1 (TATA-box binding protein associated factor 1)
- TAF1L (TATA-box binding protein associated factor 1 like)
- TP53 (tumor protein p53)
- ZBTB2 (zinc finger and BTB domain containing 2)

Study: PMC9169495
